Gene list: OAW42
Species: Homo sapiens
Database: Harmonizome dataset CCLE Cell Line Gene CNV Profiles
Description: disease: cystoadenocarcinoma (Cell Line Ontology, CLO_0008229)
Set type: cell line
Association: gene-cell line associations by copy number variation of gene across cell lines
Measurement: copy number variation by microarray

High copy number (68):
- KIFAP3 (kinesin associated protein 3)
- VGLL4 (vestigial like family member 4)
- ROBO2 (roundabout guidance receptor 2)
- RPL23AP32 (ribosomal protein L23a pseudogene 32)
- FBXO45 (F-box protein 45)
- SHLD2P1 (shieldin complex subunit 2 pseudogene 1)
- FBLN2 (fibulin 2)
- NUP210 (nucleoporin 210)
- HDAC11 (histone deacetylase 11)
- WNT7A (Wnt family member 7A)
- IQSEC1 (IQ motif and Sec7 domain ArfGEF 1)
- TMEM40 (transmembrane protein 40)
- CAND2 (cullin associated and neddylation dissociated 2 (putative))
- PPARG (peroxisome proliferator activated receptor gamma)
- MKRN2 (makorin ring finger protein 2)
- RPL32 (ribosomal protein L32)
- SNORA7A (small nucleolar RNA, H/ACA box 7A)
- TSEN2 (tRNA splicing endonuclease subunit 2)
- SYN2 (synapsin II)
- TIMP4 (TIMP metallopeptidase inhibitor 4)
- MKRN2OS (MKRN2 opposite strand)
- SPTBN1 (spectrin beta, non-erythrocytic 1)
- NSF (N-ethylmaleimide sensitive factor, vesicle fusing ATPase)
- LINC00620 (long independently transcribed non-coding RNA 620)
- TAMM41 (TAM41 mitochondrial translocator assembly and maintenance homolog)
- HNRNPA1P33 (heterogeneous nuclear ribonucleoprotein A1 pseudogene 33)
- NPY4R (neuropeptide Y receptor Y4)
- POTEH (POTE ankyrin domain family member H)
- ALG11 (ALG11 alpha-1,2-mannosyltransferase)
- UTP14C (UTP14C small subunit processome component)
- DAP3 (death associated protein 3)
- MSTO2P (misato family member 2, pseudogene)
- MRPS31P5 (mitochondrial ribosomal protein S31 pseudogene 5)
- ATP7B (ATPase copper transporting beta)
- LINC00842 (long independently transcribed non-coding RNA 842)
- NEK3 (NIMA related kinase 3)
- NEK5 (NIMA related kinase 5)
- OR11H1 (olfactory receptor family 11 subfamily H member 1)
- NSFP1 (N-ethylmaleimide-sensitive factor pseudogene 1)
- GALK1 (galactokinase 1)
- AREG (amphiregulin)
- ITGB4 (integrin subunit beta 4)
- ERLN (endoregulin)
- SAP30BP (SAP30 binding protein)
- RECQL5 (RecQ like helicase 5)
- SMIM5 (small integral membrane protein 5)
- SYT15 (synaptotagmin 15)
- GPRIN2 (G protein regulated inducer of neurite outgrowth 2)
- RAF1 (Raf-1 proto-oncogene, serine/threonine kinase)
- MYO15B (myosin XVB)
- LLGL2 (LLGL scribble cell polarity complex component 2)
- CDC73 (cell division cycle 73)
- EEF1AKMT2 (EEF1A lysine methyltransferase 2)
- H1-0 (H1.0 linker histone)
- GCAT (glycine C-acetyltransferase)
- TRIOBP (TRIO and F-actin binding protein)
- SLC16A8 (solute carrier family 16 member 8)
- PICK1 (protein interacting with PRKCA 1)
- ABRAXAS2 (abraxas 2, BRISC complex subunit)
- BAIAP2L2 (BAR/IMD domain containing adaptor protein 2 like 2)
- TBC1D3H (TBC1 domain family member 3H)
- GIN1 (gypsy retrotransposon integrase 1)
- PPIP5K2 (diphosphoinositol pentakisphosphate kinase 2)
- NUDT12 (nudix hydrolase 12)
- MACIR (macrophage immunometabolism regulator)
- FLRT3 (fibronectin leucine rich transmembrane protein 3)
- MACROD2-AS1 (MACROD2 antisense RNA 1)
- CCL23 (C-C motif chemokine ligand 23)

Low copy number (306):
KIFC3, FAM227B, SLC2A3, CWC27, HIF3A, UGT2B7, COLGALT2, SLC2A14, PKHD1, TRA2A, CD244, TRAM2, MLPH, GABRB3, CACNA1H, TPSG1, GARIN6, ADCY2, MRPS30, FAM219B, MPI, EDC3, CYP1A1, CLK3, PPCDC,
COX5A, RPP25, SEMA7A, CYP11A1, LOC729739, ARID3B, UBL7-DT, UBL7, SCAMP2, MIR4513, LMAN1L, ULK3, CPLX3, CSK, STEAP3, PRMT2IP, SCAMP5, MIR3175, CYP1A2, CCDC33, OR4N4, CHD2, TIPE3, MIR4713, AP4E1,
DCAF13P3, USP50, ONECUT1, RGMA, MIR628, PIGB, PEX11A, MESP1, WDR93, PLIN1, TICRR, USP8, C15orf40, RAMAC, WHAMM, FSD2, SCARNA15, GABPB1-IT1, HDC, DTWD1, LEO1, AP3B2, LOC283692, LOC338963, SPPL2A,
TRPM7, MIR1266, BCL2L10, ARPP19, TMOD2, LINC00928, PIERCE2, RSL24D1, RAB27A, OPCML, PYGO1, PRTG, KIF7, ARPIN, MIR5094, POLR2M, GABPB1-AS1, MIR4712, SLC27A2, NMB, LINC00933, WDR73, SEC11A, ZSCAN2, SCAND2P,
ALPK3, UBE2Q2P1, GLDN, LOC283693, LYSMD2, GNB5, ATOSA, SCG3, TMOD3, DMXL2, RHCG, MIR9-3, CCPG1, DNAAF4, MIR9-3HG, IDH2, AP3S2, ARPIN-AP3S2, MESP2, ANPEP, ZNF280D, MIR4515, BNC1, TM6SF1, HDGFL3,
HSP90AB4P, MAPK6, POLG, DNAAF4-CCPG1, SEMA4B, FAM81A, LINC00926, RLBP1, FANCI, ABHD2, RFX7, GABPB1, AQP9, PDE8A, SLTM, MYO5C, ZNF710, LOC145783, MIR548AP, MINDY2, MIR7-2, MIR1179, AEN, MIR3529, AGBL1-AS1,
KLHL25, MIR1276, CCNB2, MIR2116, MYO5A, EFL1P1, MNS1, SH3GL3, ATP8B4, CYP19A1, TEX9, LINC00052, NTRK3-AS1, MRPS11, MRPL46, DET1, ISG20, MFGE8, LDHAL6B, RNF111, ADAM10, NEDD4, OR4M2, HAPLN3, DNM1P41,
GOLGA6L5P, MYLK2, TPX2, SLC24A5, CTXN2, MYEF2, TTC23, BTBD1, EID1, IDO2, PHGR1, ZNF592, CCDC9B, PAK6-AS1, ANKRD63, PAK6, PLCB2, ID1, MIR3193, CYP4F12, BPIFA2, BPIFA4P, BPIFB6, HCK, BPIFB3,
DUSP15, FOXS1, BCL2L1, LINC00924, COX4I2, DUT, FGF7, HM13-AS1, BPIFA1, BPIFB1, LRRC28, CEP152, THBS1, SLC28A1, BUB1B, SRP14, SRP14-DT, CGNL1, GJD2, BARD1, ACTC1, ACAN, CCM2L, LETR1, VWC2L,
SECISBP2L, TMCO5A, LOC145845, LINC02915, MIR3942, GPR176, SNTA1, MCTS2, MED15, TM9SF4, LRRTM4, HM13, LINC00028, BPIFA3, SYNM, BPIFB4, PDRG1, TTLL9, POFUT1, PLAGL2, TSPYL3, XKR7, CDK5RAP1, MIR4510, CSNK1A1P1,
MIR1469, NR2F2, ZNF770, COMMD7, TCF12, ALDH1A2, PXMP4, ZNF341, ANP32AP1, CELF4, BMF, FSIP1, DEFB124, REM1, NTRK3, SPRED1, PGPEP1L, DEFB123, MIR4714, DEFB119, SLC14A2, TSLIG3B, RASGRP1, CHMP4B, LINC02694,
MEIS2, MYZAP, GCOM1, ARRDC4, NECAB3, ACTL10, C20orf144, E2F1, CBFA2T2, ABCA12, DEFB121, DEFB122, DEFB118, FAM169BP, COPS2, NDUFAF4P1, SHC4, MIR4716, MIR4755, RALY, SPATA8, AQR, C20orf203, DPH6, MAPRE1,
KIF3B, ASXL1, MIR548O2, BPIFB2, MYO1E, LOC149950
